WDR46
Homo sapiens, miEAA, miRTarBase mature

microRNAs (5):
- hsa-miR-345-5p
- hsa-miR-324-3p
- hsa-miR-339-5p
- hsa-let-7a-5p
- hsa-miR-760
